microRNA set: regulation of cellular localization
Species: Mus musculus
Database: miEAA, miRPathDB GO Biological process mature

microRNAs (6):
mmu-miR-151-3p mmu-miR-1a-3p mmu-miR-206-3p mmu-miR-378b mmu-miR-3964 mmu-miR-463-3p
